immunodeficiency 38
Rattus norvegicus, Alliance of Genome Resources disease annotations

A primary immunodeficiency disease characterized by development of severe clinical disease upon infection with weakly virulent mycobacteria and intracranial calcification that has material basis in homozygous or compound heterozygous mutation in the ISG15 gene on chromosome 1p36.33.

Identifier: DOID:0111934
Synonyms: autosomal recessive ISG15 deficiency; IMD38; immunodeficiency 38, mycobacteriosis, autosomal recessive; immunodeficiency 38 with basal ganglia calcification; Mendelian susceptibility to mycobacterial diseases due to complete ISG15 deficiency
Parent terms: is a autosomal recessive disease; is a basal ganglia calcification; is a primary immunodeficiency disease; is a Nontuberculous Mycobacterium Infections
Evidence codes: IEA electronic annotation

Associated genes (1):
- Isg15 (ISG15 ubiquitin-like modifier): implicated via orthology, IEA based on ISG15 (Hsa)
